Organism: Homo sapiens
Source: Enrichr library Rummagene transcription factors
Set type: gene sets mined from supplementary tables of open-access papers
Resource: https://rummagene.com/

Genes (1137):
ABCA12, ABCA4, ABCC5, ABCF3, ABHD10, ABHD11, ABHD12B, ABI3, ABT1, ACAP2, ACBD4, ACOT4, ACOT9, ACOX2, ACP2, ACP4, ACSBG2, ACSS1, ACSS2, ACTB, ACTR1A, ACTR2, ACTRT3, ADAMTS15, ADCY7,
ADCY9, ADGRB3, ADGRE1, ADGRF5, ADGRL4, AFF3, AGBL2, AGR3, AHCY, AHNAK, AKAP6, AKAP8L, AKIRIN1, ALCAM, ALDH2, ALG10, ALG10B, ALKAL2, ALKBH1, ALOX15B, ALPG, ALPI, ALPP, AMFR, AMN1,
AMOTL1, AMZ1, ANGPT1, ANK3, ANKFN1, ANKFY1, AP2A1, AP2S1, APBB2, APLP2, APMAP, ARFGAP2, ARHGAP12, ARHGAP15, ARHGAP21, ARHGAP32, ARHGEF1, ARHGEF12, ARHGEF37, ARID1A, ARPC5, ARRB1, ARRDC3, ARRDC4, ARSK,
ASCC2, ASNSD1, ASTN2, ASXL1, ATAD3A, ATAD3B, ATAD3C, ATF1, ATG2A, ATG2B, ATL2, ATP10D, ATP11B, ATP5F1B, ATP6V1D, ATP7B, ATXN7L1, B3GNT4, BAD, BARX2, BBIP1, BBS9, BCHE, BCL2A1, BCL2L1,
BCL2L13, BCL3, BCL9L, BFSP2, BICRA, BIRC2, BLM, BMP5, BMP7, BORCS6, BRWD3, BTC, BTG2, BZW2, C1QTNF5, C2CD2L, C2CD4C, C2CD5, C8orf44-SGK3, CA10, CABLES1, CABYR, CACNA1D, CACNA2D1, CACNA2D3,
CALM2, CAMSAP3, CAP1, CAP2, CAPN1, CARD11, CARS2, CASZ1, CBR4, CCDC152, CCDC174, CCDC177, CCDC178, CCDC25, CCDC3, CCDC62, CCDC85C, CCDC90B, CCDC97, CCL28, CCN6, CCNG1, CCNG2, CCSER1, CCT6A,
CCT6B, CD3E, CD8A, CD99L2, CDC20B, CDC42, CDC42BPG, CDC50B, CDCA3, CDH9, CDIN1, CDK5RAP2, CDKN2AIP, CDYL2, CEBPD, CENPF, CEP126, CEP164, CEP350, CEP63, CERS1, CERS4, CFAP300, CFAP68, CFAP90,
CHCHD5, CHD9, CHML, CHST1, CISD1, CITED1, CITED2, CLASP2, CLCN3, CLDN1, CLDN9, CLPB, CLSTN2, CLTA, CNBD1, CNGA1, CNNM2, CNPY3, COA4, COA6, COA7, COG1, COIL, COL11A1, COL12A1,
COL28A1, COL2A1, COL6A2, COMMD7, COMTD1, COPS8, CORO6, COX14, COX4I2, COX6A1, CPEB3, CPNE7, CPOX, CPSF6, CRACDL, CREB3L1, CRIP2, CRISPLD1, CRLF3, CRNKL1, CSF3, CSH1, CSH2, CSHL1, CSMD3,
CSTF1, CTCF, CTDSP1, CTF1, CTH, CTNND1, CTSB, CUEDC1, CUX2, CXCL17, CYB5R2, CYB5R4, CYBRD1, CYP24A1, CYP2B6, CYYR1, DARS2, DCAF13, DCAF4, DCAF4L1, DCAF4L2, DCAF5, DCN, DDIT3, DDOST,
DDX39A, DDX50, DEDD, DEGS1, DENND4A, DERA, DESI2, DGKB, DGKZ, DHCR24, DHFR, DHFR2, DHRS2, DHRS7B, DHRS9, DHX40, DLGAP4, DMXL1, DNAJB1, DNAJB8, DOCK1, DOP1B, DPY19L1, DSP, DST,
DSTN, DSTYK, DUS1L, DUSP1, DUSP12, DUSP5, DUSP6, DYRK1A, DYRK2, E2F6, EDARADD, EDN1, EEA1, EFCAB14, EFNA5, EHBP1, EHF, EID2, EIF2B5, EIF3G, EIF4A3, EIF4B, EIF4E2, EIF5, EIF5A,
EIF5AL1, ELF1, ELF3, ELK4, ELOVL3, ELOVL6, EMC2, EMP2, ENPP2, EPB41L4A, EPB41L5, EPHB3, EPOR, EPS15L1, ERBB3, ERC1, ERO1A, ERP29, ESR1, ESRP2, ESYT1, ETF1, EXOC6, EXOSC10, FAM110A,
FAM13C, FAM181B, FAM193A, FAM20B, FAM3C, FASTK, FASTKD1, FASTKD4, FAT1, FBXO11, FBXO32, FDFT1, FDPS, FGD3, FGF3, FIGN, FNDC3B, FNIP1, FOS, FOXA1, FOXE3, FOXJ3, FOXO3, FPR2, FPR3,
FRA10AC1, FRMD4A, FRRS1, FRS2, FSBP, FSCB, FSIP1, FTO, FUT9, FXR1, FYRD1, G3BP2, GABPB2, GABRG3, GALNT17, GALNT7, GAPVD1, GARIN4, GATA3, GBGT1, GCLC, GCM1, GCOM1, GDF15, GDF6,
GET3, GH1, GH2, GIN1, GJB1, GLIPR1L1, GMPR, GNA12, GNAT3, GNG5, GNG5B, GNL3L, GOLT1A, GOPC, GOSR2, GPATCH8, GPR108, GPR132, GPR151, GPR160, GPR4, GPR84, GREB1, GREB1L, GRHL2,
GRIK4, GRK4, GRM3, GSE1, GSR, GTF2I, GUK1, GYPC, H2AZ1, HABP2, HACE1, HDAC7, HECTD4, HEG1, HELB, HEMK2, HES1, HEXIM2, HGD, HGF, HGSNAT, HHAT, HIGD2A, HIGD2B, HILPDA,
HIPK3, HMBOX1, HMGCR, HMGN1, HNRNPF, HNRNPM, HOMER2, HOOK1, HPD, HPS4, HRC, HSD17B12, HSD17B2, HSPA13, HSPA8, HSPB1, HTR5A, HTT, HUS1, HUWE1, HYCC1, ICA1, IER5, IGFBP4, IGFBP5,
IGSF23, IL23R, ILF3, INCENP, INMT, INPP4B, IPMK, IQCJ, IQCJ-SCHIP1, IRF2, IRF2BP2, IRF2BPL, IRF9, IRX3, ITGB5, ITIH6, IVNS1ABP, JADE1, JADE3, JARID2, JKAMP, JPH2, JUP, KAT6B, KAZALD1,
KBTBD3, KCNA2, KCNC1, KCNC3, KCNH1, KCNH8, KCNK2, KCNK5, KCNMA1, KCNMB2, KCNQ5, KCTD3, KCTD6, KDM2B, KDM3A, KDM4B, KDM7A, KIF13A, KIF13B, KIF4A, KIF4B, KITLG, KLF4, KLHL38, KLK13,
KMT2A, KPNA2, KRAS, KRCC1, KRR1, KRT18, KRT78, KRT8, KTN1, LAPTM4B, LARP4, LBH, LCOR, LGALS8, LGI1, LGSN, LITAF, LLGL2, LMO2, LMO7, LPIN3, LPP, LRIF1, LRIG1, LRIG3,
LRRC49, LRRC4C, LRRC73, LRRN1, LRRN3, LRRTM3, LRSAM1, LTBP3, LURAP1L, LY96, LYPLAL1, LYZL1, LYZL2, MADCAM1, MAFB, MALSU1, MAP1LC3B, MAP1LC3B2, MAP2K6, MAP3K14, MAP3K3, MAP6D1, MAPK9, MARCKS, MATN4,
MBOAT1, MDGA2, MDH1, MDM4, MED13L, MEF2D, MEIG1, METAP1, METTL18, MFRP, MFSD2A, MGP, MID1, MKI67, MKX, MLXIP, MMADHC, MMD, MMP16, MMP20, MPDZ, MPHOSPH6, MPP7, MPPED1, MRPL48,
MRPL52, MRPS23, MRPS27, MS4A14, MS4A7, MSANTD4, MSL1, MSX2, MTAP, MTMR14, MTRFR, MUC19, MUSK, MVB12B, MYO10, MYO1F, MYOF, MYRIP, MYZAP, NAA35, NAALADL2, NAMPT, NARS2, NBN, NCAM2,
NCEH1, NCOA3, NCS1, NDST4, NDUFA11, NDUFB7, NDUFS2, NDUFV1, NEDD4L, NEK10, NEMP2, NETO2, NFATC2IP, NFE2, NFIA, NFIB, NFKBIA, NFX1, NFYC, NGDN, NHLRC1, NIBAN1, NINJ2, NKAIN1, NKAIN3,
NLGN1, NMBR, NNMT, NOCT, NOD2, NOL3, NOVA1, NPAS4, NPHP1, NR2F1, NR2F2, NR3C1, NRIP1, NRL, NT5C1B, NT5C1B-RDH14, NTN4, NTRK1, NUDT3, NUDT9, NUPR2, NYAP2, OAZ3, OC90, OLFM1,
OR1I1, ORAI3, OSBPL9, OSGIN2, OTUD3, P2RY2, PABIR2, PABPC4L, PAK2, PALM, PANK3, PANX2, PAPLN, PARD6B, PARG, PATJ, PAWR, PCDH10, PCDHA11, PCDHA5, PCDHB11, PCDHB12, PCSK4, PDCD6IP, PDE8B,
PDZK1, PDZK1P1, PEDS1, PEDS1-UBE2V1, PEX11B, PEX13, PEX16, PEX5L, PGAM1, PGAM4, PGLYRP2, PGS1, PHACTR1, PHACTR2, PHACTR4, PHF20, PHF21A, PHLDA3, PIEZO1, PIK3CA, PIK3R1, PIP, PIP4K2C, PIP5K1A, PKHD1,
PLCD3, PLCE1, PLD2, PLEKHF2, PLEKHH3, PLPP3, PLPP7, PLXNC1, PMF1, PMF1-BGLAP, PMM1, PNPT1, POLA1, POLR2M, POLR3B, POM121L12, POU2F3, POU5F2, POU6F2, PPA1, PPARD, PPFIBP2, PPM1K, PPM1L, PPP1CC,
PPP1R15A, PPP1R2, PPP1R2B, PPP1R2P1, PPP6R3, PRCP, PRDM1, PRDM10, PRDM2, PREX1, PRICKLE3, PRKAB1, PRKCE, PRLR, PRORP, PRP4K, PRR13, PRRC1, PRRC2B, PSMA6, PSMC6, PSPH, PTGES, PTMA, PTP4A1,
PTPN1, PTPN12, PTPRD, PTPRF, PTPRO, PTS, PYY, PYY3, QSOX1, RAB11A, RAB1A, RAB2B, RAB39A, RAB3GAP2, RACGAP1, RAD51B, RAG2, RALGAPA2, RALGDS, RALGPS2, RALY, RANGAP1, RAP1GAP, RAP2B, RASD2,
RBBP8, RBM17, RBM39, RBM47, RBMS1, RCC2, REEP5, REL, RELCH, RELT, RERG, RESF1, REV1, RFFL, RHOB, RHOH, RIMS2, RIN2, RIOK1, RIOX2, RIPOR3, RLF, RMND1, RNF121, RNF133,
RNF145, RNF26, RNF43, RNF7, ROBO2, RORB, RPAP1, RPL22L1, RPL27, RPL3, RPN2, RPRD2, RTBDN, RTN1, RTN4RL1, RUNDC3B, RUNX1T1, S100A9, S100G, SAT1, SATB1, SC5D, SCAF11, SCAND1, SCGB1A1,
SCIMP, SDE2, SEC14L1, SEC63, SELENOK, SEMA3C, SEMA3D, SEMA4B, SENP1, SERINC2, SERPINI1, SETD7, SFMBT2, SFXN5, SGK3, SGMS1, SGMS2, SGPL1, SGSM2, SH2B3, SH2D4B, SH2D6, SHB, SHC1, SHF,
SHFL, SIAH2, SIDT1, SIGLEC10, SIGLEC11, SIGLEC16, SIL1, SIPA1L3, SKA2, SKIL, SLC11A2, SLC15A3, SLC16A6, SLC19A2, SLC1A1, SLC1A2, SLC26A7, SLC29A2, SLC30A1, SLC30A6, SLC35A2, SLC35F2, SLC36A4, SLC38A1, SLC38A2,
SLC39A13, SLC40A1, SLC43A1, SLC45A1, SLC45A3, SLC45A4, SLC46A3, SLC4A1AP, SLC5A12, SLC60A2, SLC66A1, SLC8A1, SLC9A1, SLC9A7, SLIT1, SLITRK6, SMAD7, SMARCA5, SMARCE1, SMIM12, SMIM17, SMIM3, SMYD2, SNAP29, SNN,
SNRK, SNRNP70, SNX30, SNX8, SOAT1, SOCS2, SORBS2, SORL1, SOWAHA, SPAG17, SPEF2, SPHK1, SPOCD1, SPON1, SPRED2, SPRY2, SPTBN5, SPTLC2, SRF, SRGAP1, SRP9, SRRM1, SRSF1, SRSF6, SS18,
SSR3, ST18, ST3GAL1, ST3GAL2, ST6GAL1, ST8SIA1, STAC2, STAM2, STAT2, STAT3, STIM2, STIMATE, STMND1, STOM, STPG4, STRADA, STX6, STXBP6, SVIL, SVOP, SWI5, SYDE2, SYP, SYT12, SYT4,
SYT7, SYT8, TAB3, TACC1, TACSTD2, TAGLN2, TARS2, TBL1X, TBL1XR1, TBL1Y, TCL1A, TECTA, TENM3, TESK2, TEX14, TEX264, TFAM, TFAP2C, TFAP4, TFEC, TFPI2, TGFB2, TGM6, TGM7, TGOLN2,
THADA, THAP1, THBS1, THEM4, THOP1, THUMPD3, TIMM9, TJP2, TLCD5, TLE1, TLE3, TLR2, TM2D2, TM9SF3, TMEM128, TMEM135, TMEM141, TMEM160, TMEM210, TMEM218, TMEM260, TMEM267, TMEM87B, TMEM92, TMEM94,
TMPRSS4, TNFSF8, TNFSF9, TNK2, TNP1, TNRC18, TNS3, TOB1, TOB2, TOGARAM1, TOMM34, TOMM40, TOP1, TOPBP1, TP53, TP53BP2, TP63, TPBG, TPPP, TPR, TRA2B, TRAF1, TRAF3IP3, TRAM1, TREX1,
TRIM14, TRIM24, TRIM33, TRIM55, TRIM62, TRIM67, TRIP12, TRPS1, TSKU, TTC21A, TTC23L, TTC7A, TTC9, TTC9C, TTLL5, TUBB4A, TULP4, TUT1, TXLNG, TXNRD1, TYRP1, UACA, UBA52, UBE2D3, UBE2E2,
UBE2H, UBE3D, UBFD1, UBP1, UGCG, UHMK1, UMAD1, UNC119, UNC119B, UNC5A, UPP1, UQCR10, UQCRH, UQCRHL, USP3, USP43, USP9X, UVRAG, VAV2, VCAN, VEPH1, VPS13C, VPS37C, VPS51, VRK2,
VTCN1, VWC2L, VWDE, VXN, WAC, WAPL, WBP1L, WDCP, WDR13, WDR25, WDR43, WDR74, WDR75, WDR77, WHRN, WIPF3, WIPI1, WNT11, WNT8B, WWOX, XBP1, XKR9, YIF1B, YY1, ZBTB20,
ZBTB37, ZBTB38, ZBTB39, ZBTB4, ZBTB40, ZBTB7A, ZC2HC1A, ZC3H6, ZCCHC8, ZDHHC17, ZFAND3, ZFAND4, ZFHX3, ZFP36L1, ZFPM1, ZGRF1, ZHX2, ZKSCAN1, ZMAT4, ZMIZ1, ZMYND8, ZNF281, ZNF322, ZNF341, ZNF362,
ZNF365, ZNF451, ZNF503, ZNF518A, ZNF608, ZNF609, ZNF648, ZNF703, ZNF704, ZNF764, ZNF786, ZSCAN12

Gene set: PMC6299095-41389 2018 108 MOESM4 ESM.xlsx-T47D-TRPS1 Peak-Gene Symbol TRPS1
Study: PMC6299095
